Organism: Rattus norvegicus
Source: Gene Ontology annotations
Aspect: molecular function
Evidence codes: IEA electronic annotation; ISO sequence orthology

Genes annotated directly (2):
- Ddx11 (DEAD/H-box helicase 11): enables, ISO
- Dhx9 (DExH-box helicase 9): enables, IEA; ISO

GO term: triplex DNA binding
Binding to a DNA triple helix. The formation of triple helical DNA has been evoked in several cellular processes including transcription, replication, and recombination.
Identifier: GO:0045142
Parent terms: is a DNA binding
